# nucleoside phosphate metabolic process (GO:0006753)

Organism: Danio rerio
Source: FishEnrichr library GO Biological Process GeneRIF Predicted zscore
Set type: genes predicted for the term from their co-expression with genes already linked to it

Genes (87):
- actn2b (actinin, alpha 2b)
- ajuba (ajuba LIM protein)
- akt2 (AKT serine/threonine kinase 2)
- amotl2a (angiomotin like 2a)
- atp1a2a (ATPase Na+/K+ transporting subunit alpha 2a)
- cav1 (caveolin 1)
- cav3 (caveolin 3)
- cemip2 (cell migration inducing hyaluronidase 2)
- chrnd (cholinergic receptor nicotinic delta subunit)
- col18a1a (collagen type XVIII alpha 1 chain a)
- col4a5 (collagen type IV alpha 5 chain)
- col4a6 (collagen, type IV, alpha 6)
- ctnna1 (catenin alpha 1)
- dag1 (dystroglycan 1)
- dtnba (dystrobrevin, beta a)
- dusp6 (dual specificity phosphatase 6)
- erbb3a (erb-b2 receptor tyrosine kinase 3a)
- fbn3 (fibrillin 3)
- fermt2 (FERM domain containing kindlin 2)
- fgfr1a (fibroblast growth factor receptor 1a)
- frem1b (Fras1 related extracellular matrix 1b)
- frem3 (Fras1 related extracellular matrix 3)
- gamt (guanidinoacetate N-methyltransferase)
- gli2b (GLI family zinc finger 2b)
- gspt1l (G1 to S phase transition 1, like)
- heatr1 (HEAT repeat containing 1)
- hmcn2 (hemicentin 2)
- hspb11 (heat shock protein, alpha-crystallin-related, b11)
- hspb7 (heat shock protein family B (small) member 7)
- hspg2 (heparan sulfate proteoglycan 2)
- igf2bp1 (insulin like growth factor 2 mRNA binding protein 1)
- inppl1a (inositol polyphosphate phosphatase like 1a)
- itgb1a (integrin subunit beta 1a)
- jam3b (junctional adhesion molecule 3b)
- lama1 (laminin subunit alpha 1)
- lamb1a (laminin subunit beta 1a)
- ldb3a (LIM domain binding 3a)
- lrrc39 (leucine rich repeat containing 39)
- macf1a (microtubule actin crosslinking factor 1a)
- mbtps1 (membrane-bound transcription factor peptidase, site 1)
- mef2ca (myocyte enhancer factor 2ca)
- mmp15b (matrix metallopeptidase 15b)
- msrb3 (methionine sulfoxide reductase B3)
- mthfd1b (methylenetetrahydrofolate dehydrogenase (NADP+ dependent) 1b)
- mustn1b (musculoskeletal, embryonic nuclear protein 1b)
- mybpc1 (myosin binding protein C1)
- mybpc2b (myosin binding protein Cb)
- myf6 (myogenic factor 6)
- myh9a (myosin, heavy chain 9a, non-muscle)
- mylpfa (myosin light chain, phosphorylatable, fast skeletal muscle a)
- myo18aa (myosin XVIIIAa)
- myo18ab (myosin XVIIIA b)
- myo1cb (myosin Ic, paralog b)
- nos1 (nitric oxide synthase 1 (neuronal))
- notch3 (notch receptor 3)
- pals1a (protein associated with LIN7 1, MAGUK p55 family member a)
- panx1a (pannexin 1a)
- pard6gb (par-6 family cell polarity regulator gamma b)
- pdlim5a (PDZ and LIM domain 5a)
- pdlim7 (PDZ and LIM domain 7)
- pgk1 (phosphoglycerate kinase 1)
- plxnb2a.1 (plexin b2a, tandem duplicate 1)
- ppp2r3a (protein phosphatase 2, regulatory subunit B'', alpha)
- prpf8 (pre-mRNA processing factor 8)
- pvalb7 (parvalbumin 7)
- rapsn (receptor-associated protein of the synapse, 43kD)
- rbm24b (RNA binding motif protein 24b)
- rnf207b (ring finger protein 207b)
- rock2a (rho-associated, coiled-coil containing protein kinase 2a)
- rtn4a (reticulon 4a)
- scrib (scribble planar cell polarity protein)
- smyd1a (SET and MYND domain containing 1a)
- smyd1b (SET and MYND domain containing 1b)
- smyhc1 (slow myosin heavy chain 1)
- stac3 (SH3 and cysteine rich domain 3)
- tfap2c (transcription factor AP-2 gamma (activating enhancer binding protein 2 gamma))
- tmod4 (tropomodulin 4 (muscle))
- tnnt2a (troponin T type 2a (cardiac))
- tp53bp2a (tumor protein p53 binding protein, 2a)
- tpm4a (tropomyosin 4a)
- trim63a (tripartite motif containing 63a)
- unc45b (unc-45 myosin chaperone B)
- uqcrb (ubiquinol-cytochrome c reductase binding protein)
- vclb (vinculin b)
- vdac2 (voltage-dependent anion channel 2)
- zbtb16a (zinc finger and BTB domain containing 16a)
- zdhhc16a (zDHHC palmitoyltransferase 16a)
